Organism: Mus musculus
Source: MSigDB 2026.2.Mm, Mammalian Phenotype Ontology

Members (14):
- Coro1c (coronin, actin binding protein 1C)
- Cfap53 (cilia and flagella associated protein 53)
- Cyfip2 (cytoplasmic FMR1 interacting protein 2)
- 4933434E20Rik
- Pth1r (parathyroid hormone 1 receptor)
- Atg16l1 (autophagy related 16 like 1)
- Xpnpep1 (X-prolyl aminopeptidase (aminopeptidase P) 1, soluble)
- Trappc9 (trafficking protein particle complex 9)
- Smg9 (SMG9 nonsense mediated mRNA decay factor)
- Cog6 (component of oligomeric golgi complex 6)
- H13 (histocompatibility 13)
- Rpgrip1l (Rpgrip1-like)
- Prmt7 (protein arginine N-methyltransferase 7)
- Ssr2 (signal sequence receptor, beta)

Gene set: MP_ABNORMAL_INFERIOR_VENA_CAVA_VALVE_MORPHOLOGY
any structural anomaly of the semicircular fold of endocardium located on the right atrium at the point of attachment of the inferior vena cava
Exact source: MP:0010490
